Organism: Homo sapiens
Source: Enrichr library PFOCR Pathways 2023
Set type: genes read from a pathway figure of a published paper
Resource: https://pfocr.wikipathways.org/

Genes (9):
TAB2, TRAF2, TRAF5, MTOR, NFATC1, TRAF6, TAB3, TAB1, TRAF3

Set: PMC3799862 F5
Study: PMC3799862
